GO term: nuclear-transcribed mRNA catabolic process, deadenylation-dependent decay
Species: Arabidopsis thaliana
Database: Gene Ontology annotations
Description: A major pathway of degradation of nuclear-transcribed mRNAs that proceeds through a series of ordered steps that includes poly(A) tail shortening and that can regulate mRNA stability.
Identifier: GO:0000288
Synonyms: deadenylation-dependent mRNA decay; mRNA breakdown, deadenylation-dependent decay; mRNA catabolic process, deadenylation-dependent; mRNA catabolic process, deadenylylation-dependent; mRNA catabolism, deadenylation-dependent; mRNA catabolism, deadenylylation-dependent
Parent terms: is a nuclear-transcribed mRNA catabolic process; is a mRNA destabilization
Child terms with annotated genes: nuclear-transcribed mRNA poly(A) tail shortening (18); deadenylation-dependent decapping of nuclear-transcribed mRNA (15)
Aspect: biological process
Evidence codes: IBA biological aspect of ancestor

Genes annotated directly: involved in, IBA (11):
AT3G44240, AT1G80780, CAF1a, AT1G15920, AT1G27820, AT5G10960, CAF1b, AT1G61470, AT1G27890, AT2G32070, AT1G06450

Further genes annotated to more specific terms (27):
- AT1G02080 (transcription regulator)
- AT1G07705 (NOT2 / NOT3 / NOT5 family)
- AT1G31500 (DNAse I-like superfamily protein)
- AT1G74870 (RING/U-box superfamily protein)
- AT1G79090 (topoisomerase II-associated protein)
- AT2G45620 (Nucleotidyltransferase family protein)
- AT3G22270 (Topoisomerase II-associated protein PAT1)
- AT3G45630 (RNA binding (RRM/RBD/RNP motifs) family protein)
- AT4G14990 (Topoisomerase II-associated protein PAT1)
- AT4G30900 (DNAse I-like superfamily protein)
- AT5G12980 (Cell differentiation, Rcd1-like protein)
- AT5G60170 (RNA binding (RRM/RBD/RNP motifs) family protein)
- AT5G62910 (RING/U-box superfamily protein)
- DCP1 (decapping 1)
- DCP2 (decapping 2)
- emb1644 (Small nuclear ribonucleoprotein family protein)
- EMB2816 (Small nuclear ribonucleoprotein family protein)
- LSM1A (Small nuclear ribonucleoprotein family protein)
- LSM1B (Small nuclear ribonucleoprotein family protein)
- LSM2 (Small nuclear ribonucleoprotein family protein)
- LSM3A (Small nuclear ribonucleoprotein family protein)
- LSM3B (Small nuclear ribonucleoprotein family protein)
- LSM6A (Small nuclear ribonucleoprotein family protein)
- LSM6B (Small nuclear ribonucleoprotein family protein)
- PAB5 (poly(A)-binding protein 5)
- SAD1 (Small nuclear ribonucleoprotein family protein)
- VIP2 (VIRE2 interacting protein 2)
